Organism: Homo sapiens
Source: Harmonizome dataset GeneRIF Biological Term Annotations
Set type: biological term
Association: gene-biological term associations from literature-supported statements describing functions of genes
Measurement: association by literature curation

Genes (36):
- GAP43 (growth associated protein 43)
- TERC (telomerase RNA component)
- GFER (growth factor, augmenter of liver regeneration)
- MMP8 (matrix metallopeptidase 8)
- APEX1 (apurinic/apyrimidinic endodeoxyribonuclease 1)
- BRCA1 (BRCA1 DNA repair associated)
- SLC6A4 (solute carrier family 6 member 4)
- BRCA2 (BRCA2 DNA repair associated)
- SOCS3 (suppressor of cytokine signaling 3)
- IL23R (interleukin 23 receptor)
- CMYA5 (cardiomyopathy associated 5)
- CXCL8 (C-X-C motif chemokine ligand 8)
- SLC6A3 (solute carrier family 6 member 3)
- MMP2 (matrix metallopeptidase 2)
- SIRT1 (sirtuin 1)
- IL18R1 (interleukin 18 receptor 1)
- SCD (stearoyl-CoA desaturase)
- IL12B (interleukin 12B)
- NPPB (natriuretic peptide B)
- HMOX1 (heme oxygenase 1)
- LIPE (lipase E, hormone sensitive type)
- IGF2BP3 (insulin like growth factor 2 mRNA binding protein 3)
- ABCG8 (ATP binding cassette subfamily G member 8)
- SOCS1 (suppressor of cytokine signaling 1)
- DRD4 (dopamine receptor D4)
- KCNH2 (potassium voltage-gated channel subfamily H member 2)
- ZBTB16 (zinc finger and BTB domain containing 16)
- MMP9 (matrix metallopeptidase 9)
- FOXE1 (forkhead box E1)
- ABCG5 (ATP binding cassette subfamily G member 5)
- ADAM17 (ADAM metallopeptidase domain 17)
- BAX (BCL2 associated X, apoptosis regulator)
- OSBP (oxysterol binding protein)
- LIPC (lipase C, hepatic type)
- FH (fumarate hydratase)
- APOC3 (apolipoprotein C3)

Gene list: seemingly
